Organism: Mus musculus
Source: Alliance of Genome Resources curated wild-type expression
Aspect: anatomical structure

Genes expressed here (9):
- Stambpl1 (STAM binding protein like 1): (TS23, RNA in situ) PMID:21267068
- Sgk1 (serum/glucocorticoid regulated kinase 1): (TS23, RNA in situ) PMID:21267068
- Rgcc (regulator of cell cycle): (TS23, RNA in situ) PMID:21267068
- Osr1 (odd-skipped related transcription factor 1): (TS23, RNA in situ) PMID:21267068
- Nell2 (NEL-like 2): (TS23, RNA in situ) PMID:21267068
- Galnt9 (polypeptide N-acetylgalactosaminyltransferase 9): (TS23, RNA in situ) PMID:21267068
- Sostdc1 (sclerostin domain containing 1): (TS23, RNA in situ) PMID:21267068
- Mical3 (microtubule associated monooxygenase, calponin and LIM domain containing 3): (TS23, RNA in situ) PMID:21267068
- Lrrtm1 (leucine rich repeat transmembrane neuronal 1): (TS23, RNA in situ) PMID:21267068

Structure: interdigital region between hindlimb digits 2 and 3 mesenchyme
Identifier: EMAPA:17481
Parent terms: is a hindlimb interdigital region mesenchyme; part of interdigital region between hindlimb digits 2 and 3
